# omegasome membrane

Organism: Canis lupus familiaris
Source: Gene Ontology annotations
Aspect: cellular component
Evidence codes: IEA electronic annotation

Any membrane that is part of an omegasome.

Genes annotated directly (2):
- EMC6 (ER membrane protein complex subunit 6): located in, IEA
- ULK1 (unc-51 like autophagy activating kinase 1): located in, IEA

Further genes annotated to more specific terms (1):
- ATG14 (autophagy related 14)

Identifier: GO:1903349
Parent terms: is a bounding membrane of organelle; part of omegasome
Child terms with annotated genes: extrinsic component of omegasome membrane (1)
